Organism: Nakaseomyces glabratus CBS 138
Source: Gene Ontology annotations
Aspect: molecular function
Evidence codes: IEA electronic annotation

Genes annotated directly (1):
- CAGL0K02541g: enables, IEA

GO term: ribose phosphate diphosphokinase activity
Catalysis of the reaction: D-ribose 5-phosphate + ATP = 5-phospho-alpha-D-ribose 1-diphosphate + AMP + 2 H+.
Identifier: GO:0004749
Synonyms: ribose-phosphate pyrophosphokinase activity
Parent terms: is a diphosphotransferase activity
